Organism: Mus musculus
Source: miEAA, miRPathDB GO Molecular function mature

microRNAs (1):
mmu-miR-3062-5p

microRNA set: oxidoreductase activity acting on the CH-OH group of donors NAD or NADP as acceptor
